Transcription factor: ATOH1 (atonal bHLH transcription factor 1)
Species: Homo sapiens
Database: ChEA3 tissue library, adipose
Content: genes co-expressed with the factor in samples of this tissue

Co-expressed genes (300):
OR4E2, TLX3, RP1-197J16.2, OR2L9P, RP11-69I13.1, HMGB3P5, AC062022.1, PRAMEF5, OR2J1, MTCO1P46, DMRTB1, RP4-710L4.2, RAET1M, OR2T6, MAN1A2P1, MTCO2P6, OR5P2, GPR149, IGHV3-50, IGKV3-25, REXO1L4P, RAC1P6, RP5-1025A1.2, AC062016.3, RP11-56P9.8,
RP11-313C15.2, CLPTM1LP1, ABC9-43961700F1.1, OR9I3P, MARK2P11, OR10W1, TM4SF5, RP3-366N23.4, OR6K5P, MED28P8, LCE6A, AC007204.3, OR5K3, SLC16A1P1, CXorf51A, BOD1L2, OR4F14P, TUBB8P5, BP-2168N6.1, NXT1P1, RP11-21G15.1, RP11-23J9.3, MTND5P16, NPVF, UCN3,
RP11-286B5.1, KIR2DL5B, RAB28P3, Z95114.7, RP11-1O7.1, USP17L16P, SERPINB8P1, DPPA2P3, GSX2, RP11-257I8.1, CST8, PRAMEF10, RPA2P2, ANP32D, OR10D5P, CTB-179I1.3, NDUFB4P12, OR6U2P, DEFB107B, VN2R1P, OR5G4P, CHCHD2P7, GLOD5, AL357140.1, KRTAP10-2,
RP11-529J17.3, RP1-127L4.10, PLCE1P1, IMMP1LP2, RP3-340H11.2, AL031601.4, CTB-60E11.12, IGKV1OR2-1, RP1-90J4.3, OTOL1, PABPC1L2B, DEFB4B, AC007679.4, RP11-448K10.1, RP11-480G7.3, MTND2P25, MBD3L4, OR10G6, RP11-310K10.1, OR10J3, IGHV3OR16-11, RP11-14J7.1, RPL35AP12, OR51V1, RP1-43O17.2,
DUXAP11, OR4S2, SPPL2C, MTND4P18, SEPHS1P7, RP11-114H7.2, ABHD17AP9, RP11-693I21.1, AC024082.3, RPEP5, SMARCE1P7, CTD-2057J6.2, RP11-501H19.2, AC005255.6, KRTAP13-3, AC114755.5, RPL35AP22, OTP, SPRR2C, CYP2C59P, OR10R3P, RP11-307N16.7, OR52R1, VN1R32P, RP11-496I2.7,
SIGLEC30P, DEFB119, OR7A3P, RP11-14C10.2, RP11-359H3.4, RP11-10F11.3, RAC1P7, RP13-278H16.2, FTLP16, SIGLEC21P, RP3-363L9.1, CTD-3020H12.3, DNAJA1P6, ARF4P3, CTD-2324A24.2, MTND6P20, OR2A12, HMGB3P19, OR5M1, CCT8L2, MAGEB1, RPS3AP17, RBM22P7, SKP1P3, RP11-767C4.1,
RPSAP33, CTD-2345H1.1, MAPK6P2, CETN1, RP11-769N22.2, DEFB107A, LDHAL6DP, RP11-478H13.4, AC090960.1, RP11-552E4.3, SERBP1P1, LARP1BP1, SNRPGP16, RP11-98H4.1, RPL31P47, AC003958.6, MT1HL1, RP11-416K24.1, OR2T1, AF003529.2, CACNG5, OR52X1P, OR4F4, AC009091.1, OR2AH1P,
SPATA31A3, NPM1P13, CTA-326K9.1, AC012497.2, OR52Y1P, OR5H3P, CRYZP2, SLC25A5P9, OR8B4, PTCD2P1, ST6GALNAC2P1, RP1-288M22.1, RP11-810H18.1, CTD-2117L12.3, OLFM3, DUXAP5, GAPDHP56, CTB-23I7.1, OR51G2, CTD-3214H19.16, RP11-285M22.2, LHFPL7, VN1R34P, TOMM22P4, H2AC1,
COX6CP15, RP1-276J11.3, VENTXP2, RP11-58E21.1, OR11G2, OR2T29, ART2BP, GNPATP, MTND1P35, BNIP3P7, CTC-447K7.1, AC024937.4, RP11-304C16.2, RPS20P21, RP11-61D1.3, RPL23P10, RP11-366M4.18, PPP4R3C, RP13-157F18.2, HIGD1AP6, LIM2, RP11-807H22.5, UBTFL1, RP11-88I21.1, RP11-536C10.20,
AC019185.3, RPL18AP2, HNRNPA3P11, OR4B1, ATP5MGP4, KRT128P, AC004074.4, RP1-209B5.2, PAICSP7, TRIM43CP, MGAT2P1, CYP21A2, FAM166AP6, TRIM51DP, RP11-395G17.1, FGF4, OR7E1P, AC092642.1, AC092638.1, RP11-432M8.12, OR7E4P, CTC-431G16.3, OR6C64P, ENO1P2, OR9A2,
NPFFR2, OR8H2, OR7E35P, RP3-508D13.1, HTR5A, OR5BB1P, TAAR1, RPL5P2, SLC35G4, OR1D3P, PRNT, TRBV6-7, ELL2P3, VN1R9P, RP11-287F9.1, VDAC1P12, TGM6, ACTRT1, RAF1P1, OSTCP5, TEX55, OR4G2P, OR8C1P, OR8B9P, ELOCP31,
RP11-35D5.4, RPS3AP42, OR4C14P, FEM1AP4, RPS20P25, LL0XNC01-177E8.2, RP11-162D9.1, OR10AG1, MTND6P17, RP11-651J20.1, AC092646.2, KRT8P49, TTTY25P, AC007322.1, MTND4LP2, ELOCP18, OR8B3, RP11-157F20.1, NLRP13, MRGPRX4, OR9L1P, OR52Q1P, RP11-91K8.4, RP11-156J23.1, FTHL17
